Organism: Danio rerio
Source: Gene Ontology annotations
Aspect: biological process
Evidence codes: IGI genetic interaction; IMP mutant phenotype

Genes annotated directly (1):
- spi1b (Spi-1 proto-oncogene b): acts upstream of or within, IGI with ZFIN:ZDB-GENO-140321-1 PMID:22493295; IMP PMID:22493295

GO term: negative regulation of neutrophil differentiation
Any process that stops, prevents, or reduces the frequency, rate or extent of neutrophil differentiation.
Identifier: GO:0045659
Synonyms: down regulation of neutrophil differentiation; down-regulation of neutrophil differentiation; downregulation of neutrophil differentiation
Parent terms: is a negative regulation of granulocyte differentiation; is a regulation of neutrophil differentiation
Regulates: negatively regulates neutrophil differentiation
